Organism: Homo sapiens
Source: MSigDB 2026.2.Hs, GO biological process

Members (170):
FZD5, CD226, TNFSF13, HLA-B, HLA-DRB1, SLC15A4, LAG3, KLRC2, IL1B, B2M, CD1E, PDCD1, TP53BP1, FUT7, SMAD7, CR1, SECTM1, IL10, CALHM6, TREM2, HLA-DRA, PAXIP1, CYRIB, PIK3C3, HLA-H,
NCR1, HLA-C, IL12A, HLA-DRB3, ULBP1, TGFB1, ARG1, FADD, LILRB4, NCR3, BTLA, ULBP3, TRAF6, MLH1, HAVCR2, MSH2, NECTIN4, SHLD2, IL1R1, SUPT6H, PRKAA1, CRK, INPP5D, HMGB1, SERPINB9,
KMT5C, IL21, GRB2, LILRB1, SLAMF1, IL12B, UFL1, AZGP1, CD1D, NMU, CD160, RAET1L, FCGR2B, IL18R1, CLEC12B, LEP, RIPK3, FBXO38, CD46, TNFRSF1B, SLC22A13, KMT5B, C4BPB, CRTAM, AGER,
TBX21, KLHL22, USP5, NECTIN2, CR1L, KIR2DL4, LGALS9, STX7, MAP3K7, HLA-F, C4BPA, SHLD1, CEACAM1, PVR, RSAD2, HMCES, RIF1, IL18, MICA, PMS2, TFRC, SUSD4, CD1C, IL23A, HLA-G,
ULBP2, KLRC4-KLRK1, CD81, XCL1, CD1B, KLRK1, HLA-A, TRPM4, KLRD1, MAPK3, CD55, IL4, PIK3R6, IFNB1, BTK, MAD2L2, SLAMF6, CR2, KLRC3, LAMP1, ZP3, IL23R, CD1A, ARRB2, MALT1,
PRKCZ, CLC, YWHAG, IFNA2, SH2D1B, TNFSF4, KLRC1, CD274, WAS, FOXJ1, SERPINB4, FOXP3, RAET1E, AP1G1, HSPD1, CCR2, HLA-E, IL6, RAET1G, NCKAP1L, KLRB1, DENND1B, KLRC4, CLNK, SHLD3,
MR1, CADM1, CD7, ZBTB1, IL4I1, AHR, RASGRP1, TRAF2, TIGIT, HFE, TNFRSF14, IL12RB1, PTPRC, CD80, CLCF1, PARP3, ARID5A, RASGRP4, NLRP3, IL40

Set: GOBP_REGULATION_OF_LYMPHOCYTE_MEDIATED_IMMUNITY
regulation of lymphocyte mediated immunity
Exact source: GO:0002706
